Organism: Candida albicans SC5314
Source: Gene Ontology annotations
Aspect: biological process
Evidence codes: IBA biological aspect of ancestor; IEA electronic annotation; IMP mutant phenotype

Genes annotated directly (5):
- CBK1 (serine/threonine protein kinase): acts upstream of or within, IEA
- ARC40 (Arc40p): acts upstream of or within, IEA | involved in, IBA
- MOB2 (Mob2p): acts upstream of or within, IMP PMID:18843050
- SUR7 (Sur7p): acts upstream of or within, IMP PMID:18799621 | involved in, IBA
- FMP45 (Fmp45p): involved in, IBA

Further genes annotated to more specific terms (24):
- AKL1 (serine/threonine protein kinase)
- ARC35 (Arc35p)
- BNI1 (formin)
- BNR1 (Bnr1p)
- CAALFM_C106700WA (uncharacterized protein)
- CAALFM_C401950WA (F-actin-capping protein subunit beta)
- CAALFM_CR00600CA (uncharacterized protein)
- CAALFM_CR01180WA (uncharacterized protein)
- CDC11 (septin)
- CDC14 (phosphoprotein phosphatase)
- COF1 (cofilin)
- IQG1 (Iqg1p)
- MLC1 (Mlc1p)
- MYO1 (myosin 1)
- MYO5 (myosin 5)
- PFY1 (profilin)
- PRK1 (serine/threonine protein kinase)
- RVS161 (amphiphysin-like protein)
- SAC6 (fimbrin)
- SEP7 (septin)
- SLA1 (cytoskeletal protein-binding protein)
- SPR28 (Spr28p)
- TPM2 (tropomyosin)
- WAL1 (actin-binding protein)

GO term: cortical actin cytoskeleton organization
A process that is carried out at the cellular level which results in the assembly, arrangement of constituent parts, or disassembly of actin-based cytoskeletal structures in the cell cortex, i.e. just beneath the plasma membrane.
Identifier: GO:0030866
Synonyms: actin cortex stabilization; cortical actin cytoskeleton organisation; cortical actin cytoskeleton stabilization
Parent terms: is a actin cytoskeleton organization; is a cortical cytoskeleton organization
Child terms with annotated genes: actin cortical patch assembly (6); actin cortical patch organization (12); actomyosin contractile ring organization (17)
